Gene list: TG(22:1(13Z)/o-18:0/20:4(5Z,8Z,11Z,14Z))
Species: Homo sapiens
Database: Harmonizome dataset HMDB Metabolites of Enzymes
Link: http://www.hmdb.ca/metabolites/HMDB51907
Set type: metabolite
Association: protein-metabolite associations by manual literature curation
Measurement: association by literature curation

Genes (34):
APOA1, MOGAT3, LPL, LIPF, PNLIPRP1, DGAT1, PNLIP, LIPA, PNPLA3, MGLL, PNLIPRP2, SLC27A1, P4HB, APOC3, PLB1, LIPE, APOB, CPT1A, LIPG, MOGAT2, CES1, CEL, APOA4, PNPLA4, APOE,
MOGAT1, LIPC, CPT2, CETP, CD36, DGAT2, CPT1B, MTTP, APOA5
